# G3BP1

Organism: Homo sapiens
Source: miEAA, NPInter precursor

microRNAs (2):
hsa-mir-320a, hsa-mir-1260b
